Organism: Homo sapiens
Source: miEAA, NPInter mature

microRNAs (34):
- hsa-miR-2276-3p
- hsa-miR-15a-3p
- hsa-miR-21-3p
- hsa-miR-551b-3p
- hsa-miR-424-3p
- hsa-miR-3183
- hsa-miR-323a-3p
- hsa-miR-647
- hsa-miR-27a-3p
- hsa-miR-3145-3p
- hsa-miR-203a-3p
- hsa-miR-98-5p
- hsa-miR-15b-3p
- hsa-miR-3166
- hsa-miR-100-3p
- hsa-miR-3121-3p
- hsa-miR-513a-3p
- hsa-miR-125b-5p
- hsa-miR-3168
- hsa-miR-4305
- hsa-miR-589-3p
- hsa-miR-656-3p
- hsa-miR-421
- hsa-miR-410-3p
- hsa-miR-1257
- hsa-miR-767-3p
- hsa-miR-148b-3p
- hsa-miR-635
- hsa-miR-510-5p
- hsa-miR-497-3p
- hsa-miR-148a-3p
- hsa-miR-548l
- hsa-miR-31-3p
- hsa-miR-27b-3p

microRNA set: KIAA0141
